Organism: Mus musculus
Source: MSigDB 2026.2.Mm, Mammalian Phenotype Ontology

Members (10):
- Atp4b (ATPase, H+/K+ exchanging, beta polypeptide)
- Hrh2 (histamine receptor H2)
- Kcnq1 (potassium voltage-gated channel, subfamily Q, member 1)
- Kcne2 (potassium voltage-gated channel, Isk-related subfamily, gene 2)
- Nkx6-3 (NK6 homeobox 3)
- Mcoln1 (mucolipin 1)
- Atp4a (ATPase, H+/K+ exchanging, gastric, alpha polypeptide)
- Cpe (carboxypeptidase E)
- Sst (somatostatin)
- Cckbr (cholecystokinin B receptor)

Set: MP_ABNORMAL_CIRCULATING_GASTRIN_LEVEL
anomalous concentration in the blood of polypeptide hormones secreted by the pyloric-antral mucous lining of the stomach that induces the secretion of gastric juice by the parietal cells of the gastric glands; they also occur in the central nervous system where they are presumed to be neurotransmitters
Exact source: MP:0004730
